Organism: Bos taurus
Source: Gene Ontology annotations
Aspect: biological process
Evidence codes: IEA electronic annotation

Genes annotated directly (2):
- CDKN1A (cyclin dependent kinase inhibitor 1A): involved in, IEA
- HNRNPA1 (heterogeneous nuclear ribonucleoprotein A1): involved in, IEA

Further genes annotated to more specific terms (55):
- AKIRIN2 (akirin 2)
- APPL2 (adaptor protein, phosphotyrosine interacting with PH domain and leucine zipper 2)
- ATF2 (activating transcription factor 2)
- BCL3 (BCL3 transcription coactivator)
- E2F3 (E2F transcription factor 3)
- ELAVL1 (ELAV like RNA binding protein 1)
- FAM53C (family with sequence similarity 53 member C)
- G5E619
- HEATR3 (HEAT repeat containing 3)
- HIKESHI (heat shock protein nuclear import factor hikeshi)
- IPO11 (importin 11)
- IPO13 (importin 13)
- IPO4 (importin 4)
- IPO5 (importin 5)
- IPO7 (importin 7)
- IPO8 (importin 8)
- IPO9 (importin 9)
- KPNA1 (karyopherin subunit alpha 1)
- KPNA2 (karyopherin subunit alpha 2)
- KPNA4 (karyopherin subunit alpha 4)
- KPNA5 (karyopherin subunit alpha 5)
- KPNA6 (karyopherin subunit alpha 6)
- KPNA7 (karyopherin subunit alpha 7)
- KPNB1 (karyopherin subunit beta 1)
- LOC132346044 (GTP-binding nuclear protein Ran-like)
- MMP12 (matrix metallopeptidase 12)
- NOTCH1 (notch receptor 1)
- NUP107 (nucleoporin 107)
- NUP133 (nucleoporin 133)
- NUP153 (nucleoporin 153)
- NUP155 (nucleoporin 155)
- NUP160 (nucleoporin 160)
- NUP188 (nucleoporin 188)
- NUP214 (nucleoporin 214)
- NUP50 (nucleoporin 50)
- NUP62 (nucleoporin 62)
- NUP85 (nucleoporin 85)
- NUP93 (nucleoporin 93)
- NUP98 (nucleoporin 98 and 96 precursor)
- NUTF2 (nuclear transport factor 2)
- POM121C (POM121 transmembrane nucleoporin C)
- PRICKLE1 (prickle planar cell polarity protein 1)
- RAN (RAN, member RAS oncogene family)
- RANBP2 (RAN binding protein 2)
- SEC13 (SEC13 homolog, nuclear pore and COPII coat complex component)
- SIRT6 (sirtuin 6)
- SNUPN (snurportin 1)
- SPRN (shadow of prion protein)
- STAT3 (signal transducer and activator of transcription 3)
- TERT (telomerase reverse transcriptase)
- TNPO1 (transportin 1)
- TNPO2 (transportin 2)
- TNPO3 (transportin 3)
- TPR (translocated promoter region, nuclear basket protein)
- TRAF3IP2 (TRAF3 interacting protein 2)

GO term: import into nucleus
The directed movement of substances into the nucleus.
Identifier: GO:0051170
Synonyms: nuclear import; nuclear translocation
Parent terms: is a nucleocytoplasmic transport
Child terms with annotated genes: RNA import into nucleus (4); protein import into nucleus (55)
